# t cell mediated cytotoxicity

Organism: Homo sapiens
Source: Harmonizome dataset GO Biological Process Annotations 2015
Set type: biological process

The directed killing of a target cell by a T cell through the release of granules containing cytotoxic mediators or through the engagement of death receptors. (Gene Ontology, GO_0001913)

Genes (8):
CTSC CRTAM MICB RAET1E EMP2 CTSH MICA CADM1

Link: http://amigo.geneontology.org/amigo/term/GO:0001913
